# MP_ABNORMAL_TYPE_I_HYPERSENSITIVITY_REACTION

Organism: Mus musculus
Source: MSigDB 2026.2.Mm, Mammalian Phenotype Ontology

anomaly in a reaction manifested by localized or generalized reaction that occurs immediately (minutes) after exposure to an antigen to which the person/animal was previously sensitized; it is IgE-mediated, and mast cell activation and degranulation are hallmarks

Members (81):
Rgs13 Cd300lf Pip5k1b Cyth2 Lilrb4a Lta4h Vamp8 Pla2g4a Ppia Ccr2 Ecm1 Stim1 Gna11 Cysltr2 Nectin4 Cd28 Fcgr2b Mme Dusp1 Ormdl3 Trpm4 Ptgdr Tnfrsf4 Fyn Il13
Fcer2a Enpp3 Ltc4s Fcer1a Ptprc Cd81 Ltb4r2 Il4ra Ptafr Hpgds Ticam1 Fcer1g Milr1 Cish Tbxa2r Ms4a2 Alox5ap Mir21a Gab2 Cd276 C3ar1 Vipr2 Tnfrsf1a Cpa3 Pla2g3
Adora2b Lbp Ptger3 Il25 Fcgr1 Exph5 Stard7 Mcemp1 Rhoh Lpar2 Rab44 Alox5 Mfsd2b Kit Ighg1 Serpinb3a Rgs3 Dusp10 Ccrl2 Ptgds Cysltr1 Orai1 Fcgr3 Ptges2 Suv39h1
Ptges Ccr6 Plpp6 Ltb4r1 Stxbp2 Ptgdr2

Exact source: MP:0002531
